GO term: nuclear-transcribed mRNA catabolic process, non-stop decay
Species: Candida parapsilosis CDC317
Database: Gene Ontology annotations
Description: The chemical reactions and pathways resulting in the breakdown of the transcript body of a nuclear-transcribed mRNA that is lacking a stop codon.
Identifier: GO:0070481
Synonyms: non-stop decay; non-stop mRNA decay; nonstop mRNA decay; nuclear-transcribed mRNA breakdown, non-stop decay; nuclear-transcribed mRNA catabolism, non-stop decay; nuclear-transcribed mRNA degradation, non-stop decay
Parent terms: is a nuclear-transcribed mRNA catabolic process
Aspect: biological process
Evidence codes: IEA electronic annotation

Genes annotated directly (1):
- CPAR2_802540 (ribosome dissociation factor): acts upstream of or within, IEA
